Organism: Homo sapiens
Source: miEAA, miRTarBase mature

microRNAs (89):
- hsa-miR-34a-3p
- hsa-miR-6715b-3p
- hsa-miR-19b-3p
- hsa-miR-373-5p
- hsa-miR-371b-5p
- hsa-miR-5701
- hsa-miR-125a-5p
- hsa-miR-301b-3p
- hsa-miR-26a-5p
- hsa-miR-8076
- hsa-miR-548x-5p
- hsa-miR-205-5p
- hsa-miR-302a-5p
- hsa-miR-27b-3p
- hsa-miR-6867-5p
- hsa-miR-888-5p
- hsa-miR-449b-5p
- hsa-miR-454-3p
- hsa-miR-146a-5p
- hsa-miR-20b-5p
- hsa-miR-154-5p
- hsa-miR-18a-5p
- hsa-miR-6731-3p
- hsa-miR-6891-3p
- hsa-miR-548az-5p
- hsa-miR-548g-5p
- hsa-miR-182-5p
- hsa-miR-6072
- hsa-miR-548aw
- hsa-miR-526b-3p
- hsa-miR-130a-3p
- hsa-miR-483-3p
- hsa-miR-616-3p
- hsa-miR-449a
- hsa-miR-452-5p
- hsa-miR-548au-3p
- hsa-miR-204-5p
- hsa-miR-3661
- hsa-miR-17-5p
- hsa-miR-6715a-3p
- hsa-miR-155-5p
- hsa-miR-574-5p
- hsa-miR-19a-3p
- hsa-miR-548t-5p
- hsa-miR-4668-5p
- hsa-miR-548f-5p
- hsa-miR-106b-5p
- hsa-miR-186-5p
- hsa-miR-4783-5p
- hsa-miR-574-3p
- hsa-miR-616-5p
- hsa-miR-1468-3p
- hsa-miR-183-5p
- hsa-miR-145-5p
- hsa-miR-4528
- hsa-miR-27a-3p
- hsa-miR-548c-3p
- hsa-miR-548aj-5p
- hsa-miR-8062
- hsa-miR-933
- hsa-miR-92a-3p
- hsa-miR-3666
- hsa-miR-4295
- hsa-miR-125b-5p
- hsa-miR-144-5p
- hsa-miR-34a-5p
- hsa-miR-199a-5p
- hsa-miR-31-5p
- hsa-miR-551b-5p
- hsa-miR-301a-3p
- hsa-miR-519c-3p
- hsa-miR-130b-3p
- hsa-miR-631
- hsa-miR-224-5p
- hsa-miR-5582-3p
- hsa-miR-20a-5p
- hsa-miR-4799-5p
- hsa-miR-421
- hsa-miR-1260b
- hsa-miR-519b-3p
- hsa-miR-519a-3p
- hsa-miR-34c-5p
- hsa-miR-106a-5p
- hsa-miR-670-3p
- hsa-miR-93-5p
- hsa-miR-519d-3p
- hsa-miR-144-3p
- hsa-miR-203a-3p
- hsa-miR-513a-5p

microRNA set: SMAD4
